# 3rd ventricle choroid plexus

Organism: Mus musculus
Source: Alliance of Genome Resources curated wild-type expression
Aspect: anatomical structure

Genes expressed here (13):
- Mir449a (microRNA 449a): (TS23, RNA in situ) PMID:19056356
- Fam124b (family with sequence similarity 124, member B): (TS28, immunohistochemistry) PMID:23285124
- Tctn2 (tectonic family member 2): (TS23, RNA in situ) PMID:21267068
- Npnt (nephronectin): (TS24, RNA in situ) PMID:11546798
- Ezr (ezrin): (TS27, RNA in situ) PMID:15465499
- Vegfa (vascular endothelial growth factor A): (TS25, RNA in situ) PMID:1592003
- Fras1 (Fraser extracellular matrix complex subunit 1): (TS27, immunohistochemistry) PMID:32333816
- Ccdc39 (coiled-coil domain containing 39): (TS26, immunohistochemistry) PMID:29317443
- Atp1b1 (ATPase, Na+/K+ transporting, beta 1 polypeptide): (TS23, RNA in situ) PMID:21267068
- Mir204 (microRNA 204): (TS24, RNA in situ) PMID:30578296
- Tead1 (TEA domain family member 1): (TS28, immunohistochemistry) PMID:39557142
- Bphl (biphenyl hydrolase like): (TS23, RNA in situ) PMID:21267068
- Fzd4 (frizzled class receptor 4): (TS28, RNA in situ) PMID:8626800

Further genes annotated to more specific terms (2):
Myo7a Slc29a4

Identifier: EMAPA:18543
Parent terms: is a choroid plexus; part of epithalamic recess
Child terms with annotated genes: 3rd ventricle choroid plexus epitheilum (2)
